regulation of protein localization to nucleolus (GO:1904749)
Homo sapiens, miEAA, GO Annotations indirect mature

microRNAs (131):
hsa-miR-4725-3p, hsa-miR-4768-3p, hsa-miR-4654, hsa-miR-6779-5p, hsa-miR-615-3p, hsa-miR-4420, hsa-miR-937-3p, hsa-miR-4511, hsa-miR-8082, hsa-miR-455-3p, hsa-miR-3689a-3p, hsa-miR-3689b-3p, hsa-miR-877-3p, hsa-miR-6728-5p, hsa-miR-2276-5p, hsa-miR-4745-5p, hsa-miR-940, hsa-miR-186-5p, hsa-miR-548s, hsa-miR-504-3p, hsa-miR-6883-5p, hsa-miR-6808-5p, hsa-miR-4653-3p, hsa-miR-30b-3p, hsa-miR-625-5p,
hsa-miR-3929, hsa-miR-571, hsa-miR-4716-3p, hsa-miR-650, hsa-miR-4769-5p, hsa-miR-7106-5p, hsa-miR-29a-3p, hsa-miR-320b, hsa-miR-6771-3p, hsa-miR-4728-5p, hsa-let-7a-5p, hsa-miR-6516-5p, hsa-miR-4418, hsa-miR-423-5p, hsa-miR-877-5p, hsa-miR-6893-5p, hsa-miR-149-5p, hsa-miR-3612, hsa-miR-509-3-5p, hsa-miR-1301-3p, hsa-miR-4534, hsa-miR-8055, hsa-miR-6780b-5p, hsa-miR-143-3p, hsa-miR-6794-5p,
hsa-miR-3926, hsa-miR-4446-5p, hsa-miR-181b-2-3p, hsa-miR-24-3p, hsa-miR-6511a-5p, hsa-miR-7160-5p, hsa-miR-192-5p, hsa-miR-138-5p, hsa-miR-181b-3p, hsa-miR-509-5p, hsa-miR-6731-5p, hsa-miR-196a-5p, hsa-miR-6892-3p, hsa-miR-122-5p, hsa-miR-5047, hsa-miR-4314, hsa-miR-125a-3p, hsa-miR-30c-1-3p, hsa-miR-16-5p, hsa-miR-1273h-5p, hsa-miR-383-5p, hsa-miR-1184, hsa-miR-185-5p, hsa-miR-4722-5p, hsa-miR-183-5p,
hsa-let-7b-5p, hsa-miR-1827, hsa-miR-4646-5p, hsa-miR-744-3p, hsa-miR-495-5p, hsa-miR-6785-5p, hsa-miR-4649-3p, hsa-miR-25-3p, hsa-miR-4271, hsa-miR-30c-2-3p, hsa-miR-6799-5p, hsa-miR-204-3p, hsa-let-7f-5p, hsa-miR-4770, hsa-miR-642a-5p, hsa-miR-5006-3p, hsa-miR-6780a-5p, hsa-miR-8085, hsa-miR-3192-5p, hsa-miR-3689c, hsa-miR-4481, hsa-miR-149-3p, hsa-miR-3185, hsa-miR-3198, hsa-miR-26b-5p,
hsa-miR-485-5p, hsa-miR-4708-5p, hsa-miR-378a-3p, hsa-miR-5187-5p, hsa-miR-4309, hsa-miR-128-3p, hsa-miR-4683, hsa-miR-3190-5p, hsa-miR-549a-3p, hsa-miR-6884-5p, hsa-miR-6788-5p, hsa-miR-296-3p, hsa-miR-6849-3p, hsa-miR-484, hsa-miR-298, hsa-miR-4772-5p, hsa-miR-6514-5p, hsa-miR-129-5p, hsa-let-7e-5p, hsa-miR-320a-3p, hsa-miR-1298-3p, hsa-miR-4478, hsa-miR-4433a-3p, hsa-miR-4755-5p, hsa-miR-665,
hsa-miR-6088, hsa-miR-6890-3p, hsa-miR-653-3p, hsa-miR-6878-5p, hsa-miR-4660, hsa-miR-1910-3p
